negative regulation of gluconeogenesis
Candida dubliniensis CD36, Gene Ontology annotations

Any process that stops, prevents, or reduces the frequency, rate or extent of gluconeogenesis.

Identifier: GO:0045721
Synonyms: down regulation of gluconeogenesis; down-regulation of gluconeogenesis; downregulation of gluconeogenesis
Parent terms: is a regulation of gluconeogenesis; is a negative regulation of biosynthetic process; is a negative regulation of carbohydrate metabolic process; is a negative regulation of small molecule metabolic process
Regulates: negatively regulates gluconeogenesis
Aspect: biological process
Evidence codes: IEA electronic annotation

Genes annotated directly (1):
- TPK2 (cAMP-dependent protein kinase catalytic subunit): acts upstream of or within, IEA
